Phenotype: resistance to chemicals: normal (myriocin)
Species: Saccharomyces cerevisiae S288C
Database: Saccharomyces Genome Database phenotype annotations
Parent terms: is a resistance to chemicals: normal

Genes whose perturbation gives this phenotype (2):
- CVM1 (Cvm1p): unspecified, classical genetics, wt levels of myriocin sensitivity, indicating that this residue is dispensable for Cvm1p function an PMID:40601406
- MSS4 (1-phosphatidylinositol-4-phosphate 5-kinase): overexpression, classical genetics PMID:15741172
